# MIRAGE Syndrome

Organism: Homo sapiens
Source: Rat Genome Database disease ontology annotations
Evidence codes: IAGP association of genotype and phenotype

A form of syndromic adrenal hypoplasia, characterized by myelodysplasia, infection, restriction of growth, adrenal hypoplasia, genital phenotypes, and enteropathy.

Genes annotated directly (1):
- SAMD9 (sterile alpha motif domain containing 9): IAGP from ClinVar; IAGP from OMIM; IAGP from ClinVar PMID:16960814; 3 more

Identifier: DOID:9009218
Synonyms: MIRAGE; myelodysplasia, infection, restriction of growth, adrenal hypoplasia, genital phenotypes, and enteropathy
Parent terms: is a Addison's disease; is a bone marrow disease; is a Multiple Abnormalities
